PGR (progesterone receptor)
Homo sapiens, ChEA3, Enrichr query co-occurrence library

Content: the 300 genes that most often appear with the factor in gene lists submitted for enrichment analysis

Co-occurring genes (298):
ESR1, PTP4A3, AKR1B1, FOS, EGR1, GATA3, CXCL12, GREB1, SERPINB8, CCND1, NCOA3, EGFR, MYB, THBS1, AURKB, PPARG, IGFBP5, NR3C1, BCL2, DDR2, DLEC1, MYC, NTRK2, GFRA1, IGF1R,
FN1, CXCL10, CHEK2, FOXA1, LPAR1, RORA, CADPS2, KCNMA1, GHR, CDKN1A, CYP1B1, KIT, JUN, KLF4, RET, IGFBP4, PXDN, NR2F2, BHLHE40, CAV1, LEF1, STC2, CACNA1A, FGFR1, PDGFRA,
MLF2, PCDH7, EPAS1, LRIG1, IRS1, PCDHB16, EGR3, NPY1R, PTGER3, PTGS2, SLC7A2, THRB, GJA1, TINAGL1, RUNX1, ZBTB16, TIMP3, CLU, IGFBP3, HIF1A, RELN, IGF1, ERBB4, DCLK1, MET,
ADCY1, PBX1, FOXC1, CD44, MAFB, DACH1, NPNT, CCND2, RERG, FGFR2, ATF3, CHD6, HSPB8, AFF3, DMD, SGK1, NPRL3, CLSTN2, SYT1, MAPT, NR4A2, NR3C2, NCAM1, PRKG1, SFRP1,
XBP1P1, MECOM, RUNX1T1, MAF, KITLG, MEIS1, PDPK1, AHR, SMAD3, CXCR4, SEMA3C, CDH19, PIK3R1, PLPPR3, HOOK2, MITF, ABAT, CCN2, NR4A1, AHNAK, CDH11, SATB1, SOX9, PRSS23, TNS1,
TCF7L2, ETV1, NRXN1, CA2, HOOK1, SCUBE2, CD36, TRPC6, EBF1, ID4, TNC, MGP, FGFR3, SLIT2, VDR, BDNF, MMP2, BCL6, ESRRG, SYTL2, CA12, CELSR1, VEGFA, VIM, WT1,
ABCB1, ANXA1, FHL2, SULF1, MYLK, MME, ETS1, TGFBR2, NRIP1, NTRK3, TOP2A, NFIA, RARA, TXNIP, FZR1, MEIS2, FLI1, TGM2, FLT1, DPYSL2, PCDH9, KCNJ3, COL12A1, TRPS1, ADRA2A,
RUNX2, PKN1, CADM1, PXMP2, PRKCB, FZD9, RBM24, TP53, LRP1B, ANGPT1, EPHA7, SORBS2, PRRX1, LPL, THSD4, VCAN, NCAM2, PPARGC1A, NEGR1, CNTN4, PGM5, GRIA2, SYBU, EFEMP1, BRCA1,
MEF2C, SERPINE1, EPHA4, AGTR1, LOXL2, CDK1, ROBO2, PCDH10, SOX2, NR2F1, KDR, MRTFA, ALCAM, LONRF2, INPP4B, CDH2, CDK6, ITPR1, CTNND2, CCN1, ARHGAP20, COL1A1, NRCAM, CNTNAP2, RYR2,
ALDH1A1, ACTA2, NFATC2, HEY2, HDAC9, PLK2, WNT5A, TGFB2, FLRT2, EPHA3, DDX11, ZEB1, KLF9, EFNA2, GRIN2A, IGF2, CPE, NRP1, FOXO3, ADGRL3, SOX11, KLF6, FOSL2, PRKCA, IGFBP2,
LGALS12, POLR2D, NR5A2, TBX3, PTEN, GDF15, VCAM1, CAMK2N1, TPM1, SYNE1, DCN, NAV2, TAGLN, EGR2, DTNA, TWIST1, INHBA, THBS2, PAEP, MYOF, STAT3, COL1A2, NAV3, LGALSL, BTG2,
ERBB2, COL5A1, OGN, INHBB, SLC1A2, BMP7, ID1, GRIA3, AGR2, SOX6, FOXO1, PLPP3, NR4A3, EDNRB, JAK2, NFIB, IL6ST, LTBP1, ARHGAP42, PLCB1, VAV3, VSIG2, ID2
